Curated Gene Ontology annotations of one organism
Evidence codes: EXP inferred from experiment; IDA direct assay; ISS sequence or structural similarity

6-hydroxycyclohex-1-ene-1-carboxyl-CoA hydratase activity (molecular function, GO:0018807)
- bamA (6-oxocyclohex-1-ene-1-carbonyl-CoA hydrolase): enables, EXP PMID:18312395

glycerol kinase activity (molecular function, GO:0004370)
- glpK (Glycerol kinase): enables, ISS

hydrolase activity, acting on carbon-carbon bonds, in ketonic substances (molecular function, GO:0016823)
- bamA: enables, IDA PMID:18312395

succinate-semialdehyde dehydrogenase [NAD(P)+] activity (molecular function, GO:0009013)
- gabD (Aldehyde dehydrogenase domain-containing protein): enables, IDA PMID:22037946

benzoyl-CoA catabolic process (biological process, GO:1901788)
- bamA: involved in, IDA PMID:18312395

glycerol metabolic process (biological process, GO:0006071)
- glpK: involved in, ISS

Organism: Geobacter metallireducens GS-15
